imaginal disc
Drosophila melanogaster, FlyBase phenotype annotations (phenotypic class, or the anatomical structure affected)

A sac shaped epithelial structure in the larva that gives rise to part of the adult integumentary system. One side of the sac consists of peripodial epithelium, the other of columnar epithelium. A single anterior-posterior compartment boundary bisects both peripodial membrane and columnar epithelium. Cells do not cross this boundary during growth and development of the disc.

Identifier: FBbt:00001761
Parent terms: is a larval imaginal tissue; is a multi-tissue structure; is a ventral ectoderm derivative
Child terms with annotated genes: peripodial epithelium (5); labial disc (7); eye-antennal disc (334); antennal disc (12); eye disc (297); dorsal thoracic disc (307); leg disc (61); genital disc (13); disc epithelium proper (21); imaginal disc anterior compartment (9); imaginal disc posterior compartment (15); anterior-posterior compartment boundary of imaginal disc (4); dorsal-ventral compartment boundary of imaginal disc (5); imaginal disc dorsal compartment (1); imaginal disc ventral compartment (1)
Further genes annotated only to more specific terms: 454

Genes whose perturbation gives this phenotype (248):
- Egm: Egm<k14708> PMID:9491068
- stg: stg<2> PMID:10101114
- shg: shg<R69> (somatic clone) PMID:20184661
- MESK2: MESK2<k16315> PMID:9491068; MESK2<k05623> PMID:9491068
- Dronc: Dronc<51> (wandering third instar larval stage) PMID:15572131
- l(3)SG45: l(3)SG45<1> PMID:2498166; l(3)SG45<1> (larval stage) PMID:2498166
- kuz (kuzbanian): kuz<k01403> PMID:9428413; kuz<k01405> PMID:9428413; kuz<k01403> PMID:9491068; 2 more
- Sema2a: Sema2a<k11240> PMID:9491068
- Grip91: Grip91<1> (larval stage) PMID:2498166; Grip91<1> PMID:11124805; Grip91<1> PMID:2498166; 1 more
- Klp61F: Klp61F<06836> (larval stage) PMID:9067597; Klp61F<urc-3> (larval stage) PMID:9067597; Klp61F<urc-4> (larval stage) PMID:9067597; 3 more
- Orc3 (Origin recognition complex subunit 3): Orc3<vr6.6> PMID:10402192; Orc3<lE344> PMID:10402192; Orc3<vr6.35> PMID:10402192
- l(2)k14039: l(2)k14039<k14039> PMID:9491068
- mus105: mus105<la> (larval stage) PMID:2498166; mus105<la> PMID:2498166
- rasp: rasp<m47> PMID:2498166
- bbg (big bang): bbg<B398>; bbg<A66>
- dom: dom<6> PMID:11262242; dom<2> PMID:11262242; dom<11> PMID:11262242; 8 more
- MED6: MED6<unspecified> PMID:11438678; MED6<26> (somatic clone) PMID:11438678
- sktl (skittles): sktl<k02517> PMID:9491068
- AGO1: AGO1<k00208> PMID:9491068
- Top1: Top1<77> PMID:10885744
- l(2)k03110: l(2)k03110<k04002> PMID:9491068
- l(2)k04102: l(2)k04102<k04102> PMID:9491068
- vn: vn<L6> PMID:6436086
- l(2)k07813: l(2)k07813<k07813> PMID:9491068
- Su(var)205: Su(var)205<5> PMID:9844626; Su(var)205<unspecified> PMID:10835392; Su(var)205<4> PMID:9844626
- alpha-Cat: α-Cat<1> (somatic clone, third instar larval stage) PMID:22266901
- Orc2 (Origin recognition complex subunit 2): Orc2<1> (larval stage) PMID:2498166; Orc2<unspecified>; Orc2<1> PMID:2498166; 1 more
- Prosbeta2 (Proteasome beta2 subunit): Prosβ2<1> (heat sensitive) PMID:9872961
- ssp: ssp<598> PMID:20430750
- l(2)k07005: l(2)k07005<k07005> PMID:9491068
- ex: ex<02278> PMID:9584098
- geminin: geminin<k14019> PMID:9491068
- woc: woc<rgl> PMID:10993670
- l(3)SG46: l(3)SG46<1> PMID:2498166
- rdx: rdx<88Aa-1> (larval stage) PMID:2498166; rdx<88Aa-1> PMID:2498166
- drk: drk<k03106> PMID:9491068; drk<k13809> PMID:9491068
- l(2)k00224: l(2)k00224<k00224> PMID:9491068
- RfC4: RfC4<A18> PMID:7789770; RfC4<C2> PMID:7789770; RfC4<e20> (larval stage) PMID:2498166; 3 more
- l(2)k11326: l(2)k11326<k11326> PMID:9491068
- cnk: cnk<k16314> PMID:9491068
- ball: ball<2> (larval stage) PMID:24876388; ball<E107> PMID:16301329
- rl: rl<6> PMID:823073; rl<8>; rl<7> PMID:823073; 3 more
- mxc: mxc<16a-1> PMID:12454071; mxc<16a-1> PMID:9691040; mxc<G48> PMID:9691040; 4 more
- kibra: kibra<Δ32> (somatic clone) PMID:20159599
- BubR1: BubR1<k03113> PMID:9491068
- l(3)mbt: l(3)mbt<ts1> (heat sensitive) PMID:8507589
- Orc6: Orc6<35> PMID:19541634
- prod: prod<k08810> PMID:9009204
- dpp (decapentaplegic): dpp<d29> PMID:2120113; dpp<d14> PMID:3165073; dpp<d26> PMID:2120113; 8 more
- Nup154: Nup154<2> PMID:10511559; Nup154<k08204> PMID:10511559; Nup154<01501> PMID:10511559
- l(2)gl: l(2)gl<4>; l(2)gl<1> PMID:11167131; l(2)gl<ts1> PMID:28305591; 4 more
- Csk (C-terminal Src kinase): Csk<j1D8> (larval stage) PMID:15254235
- Caf1-180: Caf1-180<3> PMID:19066929
- sax: sax<2> PMID:8044839; sax<1> (maternal effect) PMID:8044839
- l(2)k09931: l(2)k09931<k09931> PMID:9491068; l(2)k09931<k09925> PMID:9491068
- p53: p53<5A-1-4> (third instar larval stage) PMID:25882045
- Hrb27C: Hrb27C<F2-1> (third instar larval stage) PMID:30257938; Hrb27C<J6> (third instar larval stage) PMID:30257938
- puc: puc<E69-M> PMID:15363413; puc<E69-F> PMID:15363413; puc<E69-Q> PMID:15363413
- tai: tai<k05802> PMID:9491068
- dsl (diskless): dsl<m137> (larval stage) PMID:6813163; dsl<3> (larval stage) PMID:2498166; dsl<1> (larval stage) PMID:2498166; 5 more
- l(3)SG23: l(3)SG23<1> PMID:2498166
- BHD (Birt-Hogg-Dube): BHD<null> PMID:23799055
- l(3)SG22: l(3)SG22<1> PMID:2498166
- Top3alpha: Top3α<6> (third instar larval stage) PMID:20308575; Top3α<54> (third instar larval stage) PMID:20308575
- mdm: mdm<1> PMID:2498166
- Fkbp14: Fkbp14<D58> PMID:23318643
- l(2)k00607: l(2)k00607<k00607> PMID:9491068
- pnut (peanut): pnut<1> (larval stage); pnut<XP> PMID:8181057; pnut<XP> PMID:25355953; 1 more
- l(1)dd11: l(1)dd11<1> (larval stage) PMID:2498166; l(1)dd11<1> PMID:2498166
- hd (humpty dumpty): hd<Ff> PMID:15854909; hd<γ2> PMID:15854909; hd<Ff> PMID:28942426
- l(2)k09619: l(2)k09619<k09619> PMID:9491068
- l(3)SG52: l(3)SG52<1> PMID:2498166; l(3)SG52<1> (larval stage) PMID:2498166
- l(1)dd10: l(1)dd10<1> (larval stage) PMID:2498166; l(1)dd10<1> PMID:2498166
- Tctp: Tctp<h59> (somatic clone) PMID:17301792
- Mcm5: Mcm5<exc222> PMID:17565942
- l(3)SG28: l(3)SG28<1> (larval stage) PMID:2498166; l(3)SG28<1> PMID:2498166
- hoip: hoip<k05712> PMID:9491068
- ash2: ash2<I1> PMID:12626737
- l(2)k11560 (lethal (2) k11560): l(2)k11560<k11560> PMID:9491068
- hay: hay<nc2> PMID:12221129
- hyd: hyd<34> PMID:7958417; hyd<1> PMID:2498166
- Itpr: Itpr<1> (larval stage, maternal effect) PMID:9208856
- arm: arm<4> (larval stage, somatic clone) PMID:1879348; arm<1> (larval stage, somatic clone) PMID:1879348; arm<3> (larval stage, somatic clone) PMID:1879348
- san: san<4> (somatic clone) PMID:18801358
- Invadolysin: Invadolysin<4Y7> PMID:15557119; Invadolysin<1> PMID:2498166; Invadolysin<1> PMID:15557119; 1 more
- rictor: rictor<77A> (heat sensitive) PMID:26054799
- pita: pita<3> PMID:14704173; pita<k14408> PMID:16369566
- pasha: pasha<KO> (third instar larval stage) PMID:21947201; pasha<KO> (somatic clone) PMID:19047376; pasha<KO> PMID:19047376
- l(2)k13531 (lethal (2) k13531): l(2)k13531<k13531> PMID:9491068
- His2Av (Histone H2A variant): His2Av<KO>
- l(2)k06204: l(2)k06204<k06205> PMID:9491068
- Kr-h1: Kr-h1<k04411> PMID:9491068; Kr-h1<k05905> PMID:9491068
- l(3)SG38: l(3)SG38<1> (larval stage) PMID:2498166; l(3)SG38<1> PMID:2498166
- l(3)SG93: l(3)SG93<1> PMID:2498166
- Elp6: Elp6<05137> (somatic clone, third instar larval stage) PMID:22645656; Elp6<05137> (third instar larval stage) PMID:22645656
- sti: sti<1> PMID:15240570; sti<1> PMID:2498166; sti<4> PMID:15240570; 1 more
- Bap170: Bap170<hfl1> (prepupal stage) PMID:20551433; Bap170<Δ135> (prepupal stage) PMID:20551433
- spag: spag<k12101> PMID:16816412; spag<k12101> PMID:9491068; spag<k12101> PMID:9372188
- wts: wts<e26-1> PMID:9988268
- l(2)k13525: l(2)k13525<k13525> PMID:9491068
- drosha: drosha<Q938X> (absent, larval stage) PMID:35405010; drosha<Q884X> (absent, larval stage) PMID:35405010; drosha<W1123X> (absent, larval stage) PMID:35405010; 2 more
- kis: kis<k04513> PMID:9491068; kis<k08827> PMID:9491068
- Spc25: Spc25<c00064> PMID:17333235
- tok: tok<4> (larval stage) PMID:8536976; tok<3> (larval stage) PMID:8536976; tok<2> (larval stage) PMID:8536976; 3 more
- ida: ida<B4> PMID:11870214; ida<Δ107> PMID:11870214
- l(3)SG50: l(3)SG50<1> (larval stage) PMID:2498166; l(3)SG50<1> PMID:2498166
- kay: kay<2> PMID:9381174
- Ras85D: Ras85D<ΔC40B> (somatic clone) PMID:10693760
- rnh1: rnh1<1> (larval stage) PMID:11523794
- pygo: pygo<10> PMID:12015286
- bic: bic<k10712> PMID:9491068
- Kdm5: Kdm5<10424> PMID:11014813
- dia: dia<3> PMID:7821209; dia<2> PMID:7821209
- sgl (sugarless): sgl<SG9> (larval stage) PMID:9272947; sgl<SG9> (P-stage) PMID:9272947
- Pp1-87B: Pp1-87B<87Bg-3> PMID:2170019; Pp1-87B<87Bg-6> PMID:2170019
- robl: robl<Z> (larval stage) PMID:10402468; robl<Z> PMID:10402468
- Alr: Alr<2> PMID:18485344; Alr<3> PMID:18485344; Alr<1> PMID:18485344
- tsr: tsr<k01208> PMID:9491068
- l(2)k07620: l(2)k07620<k07620> PMID:9491068
- l(2)k07502b: l(2)k07502b<k07502b> PMID:9491068
- qrt: qrt<4> (larval stage) PMID:3143612; qrt<5> (larval stage) PMID:3143612; qrt<1> PMID:17248839; 1 more
- baf: baf<1> PMID:12902403
- Prosbeta6: Prosβ6<1> PMID:9872961
- sgg (shaggy): sgg<unspecified> (somatic clone) PMID:15772135
- Med: Med<1> PMID:2498166; Med<5> PMID:2498166; Med<5> (larval stage) PMID:2498166; 1 more
- br: br<npr-3> (larval stage); br<npr-3> PMID:3129334; br<npr-4> (larval stage); 2 more
- l(3)SG57: l(3)SG57<1> PMID:2498166
- sub: sub<Dub> (larval stage) PMID:8005447
- ptc (patched): ptc<Conf-1> PMID:11112325; ptc<hdl> (larval stage)
- Alg3: Alg3<tid3>; Alg3<tid2>; Alg3<tid1>
- l(1)10Bn: l(1)10Bn<1> PMID:2498166
- Pten: Pten<117> (somatic clone, nutrition conditional) PMID:23853709; Pten<117> (somatic clone) PMID:23853709
- mats: mats<unspecified> PMID:15975907
- Pi3K92E: Pi3K92E<A> PMID:10508611
- Raf: Raf<6> PMID:3926563; Raf<E1> (heat sensitive) PMID:7981041; Raf<5> PMID:3926563; 3 more
- Ndae1: Ndae1<k10316> PMID:9491068
- mus101: mus101<lcd> PMID:11014818
- Mms19: Mms19<EY00797> (third instar larval stage) PMID:29361561
- l(3)SG11: l(3)SG11<1> PMID:2498166
- l(1)dh2 (lethal (1) discs heterogeneous 2): l(1)dh2<1> PMID:2498166; l(1)dh2<1> (larval stage) PMID:2498166
- EcR: EcR<GAL4::LBD.hs> (heat sensitive) PMID:11923209
- RpS23: RpS23<R67K> (somatic clone) PMID:33495632; RpS23<R67K> PMID:33495632
- Dsor1: Dsor1<r1> (larval stage, somatic clone) PMID:10511556; Dsor1<Gp158> (larval stage, somatic clone) PMID:10511556
- l(2)k00503: l(2)k00503<k00503> PMID:9491068
- nbs: nbs<1> PMID:16648644
- pds5: pds5<e6> PMID:16207752; pds5<e3> PMID:16207752
- Sse: Sse<13m> PMID:2498166; Sse<13m> (larval stage) PMID:2498166
- Pen: oho31<k14401b> (larval stage) PMID:7790350; oho31<k14401b> (larval stage) PMID:7790349; oho31<k14401b> PMID:8224829; 2 more
- Orc5: Orc5<unspecified> PMID:11290306
- dpa: dpa<1> PMID:7489728
- Yeti: Yeti<LP1> (larval stage) PMID:24652835
- APP-BP1: APP-BP1<Ex62> PMID:16628230
- l(3)SG2: l(3)SG2<1> PMID:2498166
- npr3: npr3<1> PMID:2498166; npr3<1> (larval stage); npr3<1> (larval stage) PMID:2498166
- Cdk1: Cdk1<E10> (larval stage) PMID:8405984; Cdk1<E1-9> (larval stage) PMID:8405984; Cdk1<E1-23> (larval stage) PMID:8405984; 11 more
- insc: insc<k02517> PMID:9491068
- l(3)SG58: l(3)SG58<1> PMID:2498166; l(3)SG58<1> (larval stage) PMID:2498166
- su(f): su(f)<8> (conditional ts) PMID:10354470; su(f)<8> (heat sensitive) PMID:10354470
- lqfR: lqfR<Δ117> PMID:19376106; lqfR<SG62> PMID:2498166; lqfR<SG62> (larval stage) PMID:2498166
- sta: sta<2> (larval stage) PMID:10022917
- krz: krz<d1> (third instar larval stage) PMID:21437272
- LamC: LamC<EX187> PMID:19855837
- atl: atl<1> (somatic clone) PMID:17030474
- msps: msps<P> (third instar larval stage) PMID:10477755
- babo (baboon): babo<32> PMID:9887103
- Ipk2 (Inositol phosphate kinase 2): Ipk2<20B> (germline clone, maternal effect, third instar larval stage) PMID:26647185
- Asciz: Asciz<EP3709> (pupal stage) PMID:27861562
- l(3)13m-320: l(3)13m-320<1> PMID:2498166
- mora: mora<c02881> (third instar larval stage) PMID:20230755
- pico: pico<k1> (somatic clone) PMID:19000833; pico<k1> PMID:19000833
- Pearl: Pearl<1>
- l(2)k06501: l(2)k06501<k06501> PMID:9491068
- gammaTub23C: γTub23C<PI> PMID:7828594
- lgs: lgs<20F> PMID:11955446
- ttm50: ttm50<Gp99> (somatic clone) PMID:17435247
- RpS21: RpS21<k16814> PMID:10022917; RpS21<k16814> PMID:9491068
- l(2)k14810: l(2)k14810<k14810> PMID:9491068
- SmD3: SmD3<k13107> PMID:9491068; SmD3<k09037> PMID:9491068; SmD3<k09037> PMID:12072471
- hh: hh<1582> PMID:11063695; hh<737> PMID:11063695
- l(1)dd9: l(1)dd9<1> PMID:2498166; l(1)dd9<1> (larval stage) PMID:2498166
- PolE1: PolE1<pl10R> PMID:21898761; PolE1<pl10R> (somatic clone, third instar larval stage) PMID:21898761
- dup: dup<10(A).hsp70.Tag:MYC> PMID:15342466; dup<hsp70.Tag:MYC> PMID:19056894; dup<hsp70.Tag:MYC> PMID:15342466; 1 more
- RpL14: RpL14<1> (somatic clone) PMID:33495632
- did: did<1> (larval stage) PMID:2498166; did<1> PMID:17248839; did<1> PMID:2498166
- shot: shot<k04204> PMID:9491068
- Moe: Moe<G0323> (third instar larval stage) PMID:20404112; Moe<G0323> PMID:12511959
- l(2)gd1: l(2)gd1<1> PMID:9335602; l(2)gd1<d7> PMID:9335602; l(2)gd1<4> PMID:7781886; 1 more
- l(1)ds9: l(1)ds9<1> PMID:2498166
- Mad: Mad<12> (maternal effect) PMID:9502722; Mad<B1> PMID:8681796; Mad<k00223> PMID:9491068; 1 more
- Oda: Oda<lex47> PMID:12072471
- dlg1: dlg1<15> PMID:8830775; dlg1<12> PMID:8830775; dlg1<14> (somatic clone) PMID:14562058; 10 more
- Uba2: Uba2<N2> PMID:22745316; Uba2<C3> PMID:22745316
- l(3)SG84: l(3)SG84<1> PMID:2498166
- l(1)ds8: l(1)ds8<1> PMID:2498166
- l(2)k05001: l(2)k05001<k05001> PMID:9491068
- Nipped-A (Nipped-A): Nipped-A<NC96> (third instar larval stage) PMID:16508010
- l(2)k08407: l(2)k08407<k08407> PMID:9491068
- Su(H): Su(H)<k07904> PMID:9491068
- cos: cos<k16128> PMID:9491068; cos<k16101> PMID:9491068
- Sps1: Sps1<k11320> PMID:10444382; Sps1<k11320> PMID:9491068; Sps1<k11320> PMID:9491069
- l(2)k07822: l(2)k07822<k07822> PMID:9491068
- heix: heix<k12401> PMID:9491068
- l(1)dd3: l(1)dd3<1> (larval stage) PMID:2498166; l(1)dd3<1> (cell autonomous, somatic clone); l(1)dd3<1> PMID:2498166; 1 more
- Aos1: Aos1<c06048> (somatic clone, third instar larval stage) PMID:22745316; Aos1<N1> (third instar larval stage) PMID:22745316; Aos1<N2> (third instar larval stage) PMID:22745316; 1 more
- Gcn5: Gcn5<E333st> PMID:16135811
- l(2)k08136: l(2)k08136<k08136> PMID:9491068
- Mcm6: Mcm6<unspecified> PMID:11854416
- RpS13: RpS13<1> (somatic clone) PMID:33495632
- ft: ft<7> PMID:3417051; ft<11> PMID:3417051; ft<5> PMID:3417051; 17 more
- Mcm2: Mcm2<rL074> PMID:7622035
- l(2)k07403: l(2)k07403<k07403> PMID:9491068
- Traf4: Traf4<ex1> PMID:14585960
- Dna2: Dna2<lS> PMID:2498166; Dna2<lS> (larval stage) PMID:2498166
- l(2)k15306: l(2)k15306<k15306> PMID:9491068
- scrib: scrib<unspecified> PMID:10884224; scrib<1> PMID:10884224; scrib<63S15> PMID:15454540
- l(2)k05510: l(2)k05510<k05510> PMID:9491068
- esg (escargot): esg<k04408> PMID:9491068
- l(2)k16616: l(2)k16616<k16616> PMID:9491068
- l(2)k07160: l(2)k07160<k07160> PMID:9491068
- l(3)SG31: l(3)SG31<1> (larval stage) PMID:2498166; l(3)SG31<1> PMID:2498166
- Sfmbt: Sfmbt<1> PMID:16618800
- dlt: dlt<dre1> PMID:10102271
- B4 (B4): B4<k01405> PMID:9491068
- l(2)k03901: l(2)k03901<k03901> PMID:9491068
- l(2)k08139: l(2)k08139<k08139> PMID:9491068
- Top2: Top2<17-2> (third instar larval stage, heat sensitive) PMID:22923380
- l(3)SG60 (lethal (3) SG60): l(3)SG60<1> PMID:2498166
- l(2)k12602: l(2)k12602<k12602> PMID:9491068
- gbb: gbb<2> PMID:10353905; gbb<1> PMID:10353905; gbb<1> PMID:9636086; 1 more
- l(3)gl (lethal (3) giant larvae): l(3)gl<1>
- hep: hep<r75> PMID:10556069; hep<r39> PMID:10556069
- RpL5: RpL5<2d2> (somatic clone) PMID:33495632
- snRNA:U6atac: snRNA:U6atac<k01105> PMID:9491068
- Cka (Connector of kinase to AP-1): Cka<k12603> PMID:9491068
- Stat92E (Signal-transducer and activator of transcription protein at 92E): Stat92E<F>
- mnd (minidiscs): mnd<1> PMID:17248839; mnd<4> PMID:10727855
- Hsc70-4: Hsc70-4<e3> PMID:16785324
- l(3)SG66: l(3)SG66<1> (larval stage) PMID:2498166; l(3)SG66<1> PMID:2498166
- mcd: mcd<1602> PMID:17248839
- E(z): E(z)<12> (heat sensitive) PMID:8681799; E(z)<5> PMID:8681799; E(z)<5> PMID:2498166; 2 more
- dco (discs overgrown): dco<i3-193> PMID:10556065; dco<le88> (somatic clone) PMID:10556065; dco<3> (somatic clone) PMID:10556065; 9 more
- Tsc1: Tsc1<Q87X> (somatic clone) PMID:11348591
- Orc1: Orc1<KO> PMID:18711130
- SkpA: SkpA<1> PMID:12730292
- l(3)68Ag: l(3)68Ag<1> PMID:2498166
- HDAC3: HDAC3<6C> (third instar larval stage) PMID:18454196
- l(3)SG90: l(3)SG90<1> PMID:2498166
- corto: corto<420> PMID:9463384
